Organism: Rattus norvegicus
Source: Alliance of Genome Resources disease annotations
Evidence codes: IDA direct assay; IEA electronic annotation; IEP expression pattern; IMP mutant phenotype

Associated genes (52):
- Adipoq (adiponectin, C1Q and collagen domain containing): implicated, IDA PMID:19362080
- Adk (adenosine kinase): implicated, IMP PMID:9731623
- Adm (adrenomedullin): implicated via orthology, IEA based on ADM (Hsa)
- Adnp (activity-dependent neuroprotector homeobox): implicated, IDA PMID:11935065
- Aif1 (allograft inflammatory factor 1): marker, IEP PMID:19053043 | marker via orthology, IEA based on AIF1 (Hsa)
- Aldh2 (aldehyde dehydrogenase 2 family member): implicated via orthology, IEA based on ALDH2 (Hsa)
- Alox5ap (arachidonate 5-lipoxygenase activating protein): implicated via orthology, IEA based on ALOX5AP (Hsa)
- Arrb2 (arrestin, beta 2): marker, IEP PMID:29636059
- Atp2b2 (ATPase plasma membrane Ca2+ transporting 2): marker, IEP PMID:23251410
- Becn1 (beclin 1): marker, IEP PMID:22227058
- Cacna2d1 (calcium voltage-gated channel auxiliary subunit alpha2delta 1): marker, IEP PMID:23251410
- Calcrl (calcitonin receptor like receptor): marker, IEP PMID:23251410
- Cd8a (CD8 subunit alpha): marker, IEP PMID:23251410
- Cfh (complement factor H): implicated via orthology, IEA based on CFH (Hsa)
- Cort (cortistatin): marker, IEP PMID:23251410
- Ctsb (cathepsin B): marker, IEP PMID:19941836
- Cxcl10 (C-X-C motif chemokine ligand 10): marker, IEP PMID:19895873
- Cyp11b1 (cytochrome P450, family 11, subfamily b, polypeptide 1): marker, IEP PMID:23251410
- Cyp2r1 (cytochrome P450, family 2, subfamily r, polypeptide 1): implicated via orthology, IEA based on CYP2R1 (Hsa)
- Dcx (doublecortin): marker, IEP PMID:12161747
- Gpnmb (glycoprotein nmb): marker, IEP PMID:23251410
- Gzmb (granzyme B): marker, IEP PMID:19895873
- Hgf (hepatocyte growth factor): implicated, IDA PMID:16421510
- Hif1a (hypoxia inducible factor 1 subunit alpha): implicated, IMP PMID:30052311
- Hmgb1 (high mobility group box 1): implicated, IMP PMID:19944723
- Hnmt (histamine N-methyltransferase): implicated, IMP PMID:16330002; IMP PMID:21131122
- Htr2b (5-hydroxytryptamine receptor 2B): marker, IEP PMID:23251410
- Icam1 (intercellular adhesion molecule 1): marker via orthology, IEA based on ICAM1 (Hsa)
- Igf2 (insulin-like growth factor 2): marker, IEP PMID:7770004
- Il15 (interleukin 15): marker via orthology, IEA based on IL15 (Hsa)
- Il1b (interleukin 1 beta): marker, IEP PMID:17678971
- Il2 (interleukin 2): marker, IEP PMID:19895873
- Kcnk6 (potassium two pore domain channel subfamily K member 6): marker, IEP PMID:23251410
- Mdk (midkine): implicated, IDA PMID:15450683
- Meis2 (Meis homeobox 2): marker, IEP PMID:12161747
- Mgp (matrix Gla protein): marker, IEP PMID:23251410
- Mir223 (microRNA 223): marker, IEP PMID:31342956
- Mmp14 (matrix metallopeptidase 14): marker, IEP PMID:23251410
- Mmp8 (matrix metallopeptidase 8): marker, IEP PMID:23251410
- Mmp9 (matrix metallopeptidase 9): marker via orthology, IEA based on MMP9 (Hsa)
- Msi1 (musashi RNA-binding protein 1): marker, IEP PMID:15250238
- Nes (nestin): marker, IEP PMID:16321245
- Parg (poly (ADP-ribose) glycohydrolase): implicated, IMP PMID:12834903
- Pbx1 (PBX homeobox 1): marker, IEP PMID:12161747
- Ppp1r1b (protein phosphatase 1, regulatory (inhibitor) subunit 1B): marker, IEP PMID:12161747
- Prcp (prolylcarboxypeptidase): marker, IEP PMID:23251410
- Rbfox3 (RNA binding fox-1 homolog 3): marker, IEP PMID:12161747
- RT1-Ba (RT1 class II, locus Ba): implicated via orthology, IEA based on HLA-DQA1 (Hsa)
- Scn7a (sodium voltage-gated channel alpha subunit 7): marker, IEP PMID:23251410
- Tbxas1 (thromboxane A synthase 1): implicated, IDA PMID:14650360
- Tnf (tumor necrosis factor): marker, IEP PMID:19895873
- Tpcn2 (two pore segment channel 2): marker, IEP PMID:23251410

Further genes annotated to more specific terms (223):
F7, Bcan, Camk2a, Mir383, Fgf2, RT1-CE1, Slc9a1, Il1rn, Tlr4, Tlr2, Lta, Smo, Slpi, Lipg, Slc2a1, Ephb2, Nfkbia, Hdac9, Plat, Csf3, Lig3, Bnip3l, Sos1, Apaf1, Vim,
Casp3, G6pd, S100b, Mapt, Ifnb1, Rbp4, Ogg1, Mir145, Ngfr, Pon1, Hdac5, Hp, Snap91, Casp6, Nod2, Crtc1, Ltc4s, Crp, Pla2g7, Glul, Mtr, Tgfb1, Ager, Egr2, Htra1,
Bcl2, RT1-Db1, RT1-CE14, Epo, RT1-S3, Egr1, Runx1, Ercc6, Sirt1, Abcc8, Ang, Mir494, Bdnf, Ireb2, Mthfr, Gap43, Cd86, Bax, RT1-A2, Slc6a1, Mag, Ace, Epcam, Nrg1, Grin3b,
Aqp4, Hspa4, Ephx2, RT1-CE16, Htra2, Nr1h3, Nfe2l2, Adora1, Tnfrsf11b, H2-m10.6l, Alb, Mir21, Eif2s1, Agt, Tyms, Grin2a, Ngf, Hmgb1l5, Grin2b, Grin1, Apoa5, Gsn, Sod1, Brinp3, Apoe,
Mapk1, Aifm1, Slc1a2, Rgma, Pawr, Cartpt, Gpx3, C1qtnf6, C3, Gsk3b, Il5, Elane, Grin3a, Pon2, Ghrl, Mir29b1, F12, Ak1, RT1-M2, Apob, Npy, Bhmt, Upp1, Grpel1, Il18,
RT1-A1, Egr4, Creb1, Hvcn1, Map2, Gapdh, Trem1, Folh1, Thbd, Crh, Agxt2, Ghsr, Myrf, Arc, Hamp, Tomm40, Ang2, Hmgb1-ps33, RT1-CE11, Th, Anxa1, RT1-Db2, Dnmt3a, F2, Mir140,
Map3k5, Hnf1a, Serping1, Epn1, Cxcr3, Nampt, Ace2, Pdgfrb, Mtor, Fadd, Mir30a, Nae1, Slc12a2, Prkcg, Mir107, Tnfrsf1a, Il6, App, Kcnn4, Mir210, Dynll1, Parp1, Ntrk2, Nos2, A2m,
RT1-M10-ps4, Itgam, Hmgb1l2, Serpinf1, Calca, Notch3, Serpine1, RT1-CE2, Pdgfra, Gch1, Ptgis, Irf4, Itga9, Dicer1, Shh, Ncam1, Cbs, Hmox1, Il13, Kalrn, Hmgb1-ps34, Phactr1, Bnip3, Bad, Cldn5,
Ptprz1, Cyp2e1, Il4, Hdac4, Vegfa, Ndufa13, Rpl28, Nqo1, Ap2b1, Hmgb1-ps8, Mapk3, Nox1, Gdnf, Polb, F5, Casp9, Xrcc1, Park7, Mt3, Has2, Pros1, Pdx1, H19

Disease: brain infarction
A cerebrovascular disease that is characterized by tissue necrosis located in the brain, resulting from inadequate blood flow through the brain.
Identifier: DOID:3454
Synonyms: anterior cerebral circulation infarction; Anterior Circulation Brain Infarction; brain infarctions; Brain Venous Infarction; brain venous infarctions; posterior circulation brain infarction
Parent terms: is a stroke; is a brain ischemia; is a cerebrovascular disease
Child terms with annotated genes: cerebral infarction (236)
